# Xylose iModulon

Organism: Escherichia coli K-12 MG1655
Source: iModulonDB, dataset modulome
Method: independent component analysis of an RNA expression compendium
Expression variance explained: 0.15%

Member genes:
- yagG (b0270): putative D-xylonate transporter YagG [Carbohydrate transport and metabolism]
- yagH (b0271): CP4-6 prophage; putative xylosidase/arabinosidase [Carbohydrate transport and metabolism]
- yqgD (b2941): DUF2684 domain-containing protein YqgD [Function unknown]
- yiaA (b3562): conserved inner membrane protein YiaA [Function unknown]
- yiaB (b3563): conserved inner membrane protein YiaB [Function unknown]
- xylB (b3564): xylulokinase [Nucleotide transport and metabolism]
- xylA (b3565): xylose isomerase [Carbohydrate transport and metabolism]
- xylF (b3566): xylose ABC transporter periplasmic binding protein [Carbohydrate transport and metabolism]
- xylG (b3567): xylose ABC transporter ATP binding subunit [Carbohydrate transport and metabolism]
- xylH (b3568): xylose ABC transporter membrane subunit [Carbohydrate transport and metabolism]
- xylR (b3569): DNA-binding transcriptional dual regulator XylR [Transcription]
- yicI (b3656): alpha-D-xyloside xylohydrolase [Carbohydrate transport and metabolism]
- yicJ (b3657): putative xyloside transporter YicJ [Carbohydrate transport and metabolism]
- yihQ (b3878): sulfoquinovosidase [Carbohydrate transport and metabolism]
- xylE (b4031): D-xylose:H(+) symporter [Amino acid transport and metabolism]

Regulator: Crp+XylR
Function: d-Xylose transport and catabolism
Category: Carbon Metabolism
Overlap with the known regulon: precision 47%, recall 88%
